# Early-onset posterior polar cataract ORPHA:98993

Organism: Homo sapiens
Source: Enrichr library Orphanet Augmented 2021
Set type: genes associated with a disease
Resource: http://www.orphadata.org/

Genes (108):
- PPIC (peptidylprolyl isomerase C)
- RAB11FIP5 (RAB11 family interacting protein 5)
- PLCD3 (phospholipase C delta 3)
- CHST3 (carbohydrate sulfotransferase 3)
- MTSS2 (MTSS I-BAR domain containing 2)
- CDK16 (cyclin dependent kinase 16)
- FSTL3 (follistatin like 3)
- SLC4A2 (solute carrier family 4 member 2)
- PCGF2 (polycomb group ring finger 2)
- NR2F6 (nuclear receptor subfamily 2 group F member 6)
- CBARP (CACN subunit beta associated regulatory protein)
- STC2 (stanniocalcin 2)
- CAVIN1 (caveolae associated protein 1)
- TEAD3 (TEA domain transcription factor 3)
- CD276 (CD276 molecule)
- IGFBP6 (insulin like growth factor binding protein 6)
- CHMP4B (charged multivesicular body protein 4B)
- DAB2IP (DAB2 interacting protein)
- CGB7 (chorionic gonadotropin subunit beta 7)
- HRAS (HRas proto-oncogene, GTPase)
- TLCD3A (TLC domain containing 3A)
- CASKIN2 (CASK interacting protein 2)
- SHB (SH2 domain containing adaptor protein B)
- KIF1C (kinesin family member 1C)
- TEAD1 (TEA domain transcription factor 1)
- ULBP3 (UL16 binding protein 3)
- PVR (PVR cell adhesion molecule)
- CRYAB (crystallin alpha B)
- GPC1 (glypican 1)
- NXN (nucleoredoxin)
- NIBAN2 (niban apoptosis regulator 2)
- FZD7 (frizzled class receptor 7)
- ZNF205 (zinc finger protein 205)
- FXR2 (FMR1 autosomal homolog 2)
- GJA3 (gap junction protein alpha 3)
- SPR (sepiapterin reductase)
- GNA11 (G protein subunit alpha 11)
- YAP1 (Yes1 associated transcriptional regulator)
- KIF7 (kinesin family member 7)
- CNOT12 (CCR4-NOT transcription complex subunit 12)
- TEAD4 (TEA domain transcription factor 4)
- TMEM54 (transmembrane protein 54)
- KAZALD1 (Kazal type serine peptidase inhibitor domain 1)
- AGRN (agrin)
- LAMC1 (laminin subunit gamma 1)
- CRYBA1 (crystallin beta A1)
- TRIP10 (thyroid hormone receptor interactor 10)
- FZD8 (frizzled class receptor 8)
- BMP1 (bone morphogenetic protein 1)
- GIPC1 (GIPC PDZ domain containing family member 1)
- TEAD2 (TEA domain transcription factor 2)
- AKT1S1 (AKT1 substrate 1)
- POPDC3 (popeye domain cAMP effector 3)
- FJX1 (four-jointed box kinase 1)
- SIX5 (SIX homeobox 5)
- CAP2 (cyclase associated actin cytoskeleton regulatory protein 2)
- CHPF (chondroitin polymerizing factor)
- TNFRSF12A (TNF receptor superfamily member 12A)
- EIF4G1 (eukaryotic translation initiation factor 4 gamma 1)
- SYPL2 (synaptophysin like 2)
- MIP (major intrinsic protein of lens fiber)
- DVL1 (dishevelled segment polarity protein 1)
- RHBDF1 (rhomboid 5 homolog 1)
- PACSIN3 (protein kinase C and casein kinase substrate in neurons 3)
- FOXD1 (forkhead box D1)
- BAG3 (BAG cochaperone 3)
- GNG12 (G protein subunit gamma 12)
- ADAMTS15 (ADAM metallopeptidase with thrombospondin type 1 motif 15)
- RND3 (Rho family GTPase 3)
- CCN1 (cellular communication network factor 1)
- GPX8 (glutathione peroxidase 8 (putative))
- MEX3D (mex-3 RNA binding family member D)
- BOD1 (biorientation of chromosomes in cell division 1)
- TENT5B (terminal nucleotidyltransferase 5B)
- ERRFI1 (ERBB receptor feedback inhibitor 1)
- MYO1C (myosin IC)
- FLNC (filamin C)
- PANK4 (pantothenate kinase 4 (inactive))
- ABTB2 (ankyrin repeat and BTB domain containing 2)
- FKBP10 (FKBP prolyl isomerase 10)
- B4GALT2 (beta-1,4-galactosyltransferase 2)
- PITX3 (paired like homeodomain 3)
- CDC42EP1 (CDC42 effector protein 1)
- CEP170B (centrosomal protein 170B)
- SERPINH1 (serpin family H member 1)
- LAMB2 (laminin subunit beta 2)
- MAST2 (microtubule associated serine/threonine kinase 2)
- KIRREL1 (kirre like nephrin family adhesion molecule 1)
- CCND1 (cyclin D1)
- S100A13 (S100 calcium binding protein A13)
- GLIS2 (GLIS family zinc finger 2)
- AJUBA (ajuba LIM protein)
- PTPRU (protein tyrosine phosphatase receptor type U)
- BCAR1 (BCAR1 scaffold protein, Cas family member)
- HYAL2 (hyaluronidase 2)
- NR2F2 (nuclear receptor subfamily 2 group F member 2)
- TRNP1 (TMF1 regulated nuclear protein 1)
- AMOTL2 (angiomotin like 2)
- FOXC1 (forkhead box C1)
- DAG1 (dystroglycan 1)
- TNFAIP1 (TNF alpha induced protein 1)
- NFE2L1 (NFE2 like bZIP transcription factor 1)
- EPHA2 (EPH receptor A2)
- PTPN21 (protein tyrosine phosphatase non-receptor type 21)
- PLXNA1 (plexin A1)
- CDR2L (cerebellar degeneration related protein 2 like)
- SYDE1 (synapse defective Rho GTPase activating protein 1)
- JPH2 (junctophilin 2)
